hsa-miR-143
Homo sapiens, miRecords validated targets

Validated targets (5):
- MAPK7 (mitogen-activated protein kinase 7): PMID 15504739; PMID 19855844, 19439999
- DNMT3A (DNA methyltransferase 3 alpha): PMID 19638978
- KRAS (KRas proto-oncogene, GTPase): PMID 19137007
- BCL2 (BCL2 apoptosis regulator): PMID 20878132
- FNDC3B (fibronectin type III domain containing 3B): PMID 19472311
